Gene list: synaptic vesicle endocytosis (GO:0048488)
Species: Caenorhabditis elegans
Database: WormEnrichr library GO Biological Process AutoRIF
Set type: genes linked to the term through PubMed papers that mention both

Genes (50):
- inx-10 (Innexin;Innexin-10)
- unc-57 (Endophilin-A homolog)
- unc-75 (RRM domain-containing protein)
- apa-2 (AP-2 complex subunit alpha)
- unc-26 (Synaptojanin)
- rab-5 (small monomeric GTPase)
- wsp-1 (CRIB domain-containing protein)
- fsn-1 (F-box/SPRY domain-containing protein 1)
- unc-77 (Sodium leak channel NALCN)
- atg-9 (Autophagy-related protein 9)
- inx-8 (Innexin-8)
- chc-1 (putative clathrin heavy chain 1)
- cyp-33E1 (CYtochrome P450 family)
- snt-1 (C2 domain-containing protein;Synaptotagmin-1)
- dpy-23 (AP-2 complex subunit mu)
- nca-2 (Ion transport domain-containing protein)
- sng-1 (Synaptogyrin homolog 1)
- dlk-1 (Mitogen-activated protein kinase kinase kinase dlk-1)
- dyn-1 (Dynamin)
- F35A5.8 (BAR domain-containing protein;SH3 domain-containing GRB2-like protein B1)
- erm-1 (Moesin/ezrin/radixin homolog 1)
- rab-3 (Ras-related protein Rab-3)
- C27B7.7 (Ig-like and fibronectin type-III domain-containing protein C27B7.7)
- unc-80 (Protein unc-80)
- itsn-1 (Intersectin-1;SH3 domain-containing protein)
- sqv-8 (Galactosylgalactosylxylosylprotein 3-beta-glucuronosyltransferase sqv-8)
- unc-13 (Phorbol ester/diacylglycerol-binding protein unc-13;Protein kinase C)
- unc-46 (Lysosome-associated membrane glycoprotein 5)
- unc-47 (Vesicular GABA transporter)
- let-413 (PDZ domain-containing protein;Protein Scribble homolog let-413)
- sax-7 (Fibronectin type-III domain-containing protein;Neuroglian)
- unc-10 (Rab-3-interacting molecule unc-10)
- pas-7 (Proteasome subunit alpha type-3)
- snpn-1 (SNAPIN protein homolog)
- unc-16 (JNK-interacting protein)
- unc-11 (Phosphatidylinositol-binding clathrin assembly protein unc-11)
- snb-1 (Synaptobrevin-1)
- dao-5 (Nucleolar protein dao-5)
- rme-1 (Dynamin-type G domain-containing protein)
- spp-10 (Saposin B-type domain-containing protein)
- syd-9 (Zinc finger protein syd-9)
- ykt-6 (synaptobrevin family protein)
- unc-41 (Putative stoned B-like protein)
- sem-5 (Sex muscle abnormal protein 5)
- fat-3 (Delta(6)-fatty-acid desaturase fat-3;Fatty acid desaturase domain-containing protein)
- rpm-1 (E3 ubiquitin-protein ligase rpm-1)
- cdc-42 (Cell division control protein 42 homolog)
- ehs-1 (Eps15 (endocytosis protein) Homologous Sequence)
- sph-1 (MARVEL domain-containing protein)
- rabx-5 (Rab5 GDP/GTP exchange factor)
